# ESC/E(Z) complex (GO:0035098)

Organism: Homo sapiens
Source: miEAA, GO Annotations indirect mature

microRNAs (224):
hsa-let-7a-5p, hsa-let-7b-5p, hsa-let-7c-5p, hsa-let-7e-5p, hsa-let-7f-5p, hsa-miR-1-3p, hsa-miR-101-3p, hsa-miR-101-5p, hsa-miR-103a-3p, hsa-miR-106b-5p, hsa-miR-1183, hsa-miR-1202, hsa-miR-1224-3p, hsa-miR-1228-3p, hsa-miR-1236-3p, hsa-miR-124-3p, hsa-miR-125a-3p, hsa-miR-126-3p, hsa-miR-1260a, hsa-miR-1260b, hsa-miR-1267, hsa-miR-1273h-5p, hsa-miR-128-3p, hsa-miR-129-5p, hsa-miR-130b-3p,
hsa-miR-137-3p, hsa-miR-138-5p, hsa-miR-140-3p, hsa-miR-141-5p, hsa-miR-144-3p, hsa-miR-145-5p, hsa-miR-149-5p, hsa-miR-150-5p, hsa-miR-155-5p, hsa-miR-15a-5p, hsa-miR-15b-5p, hsa-miR-16-5p, hsa-miR-17-5p, hsa-miR-181a-5p, hsa-miR-181b-5p, hsa-miR-181c-5p, hsa-miR-181d-5p, hsa-miR-185-5p, hsa-miR-18a-3p, hsa-miR-193b-3p, hsa-miR-195-5p, hsa-miR-199a-5p, hsa-miR-19a-3p, hsa-miR-19b-3p, hsa-miR-200a-3p,
hsa-miR-200b-3p, hsa-miR-200c-3p, hsa-miR-203b-3p, hsa-miR-205-5p, hsa-miR-20a-5p, hsa-miR-20b-5p, hsa-miR-21-5p, hsa-miR-214-3p, hsa-miR-216a-3p, hsa-miR-217-5p, hsa-miR-24-3p, hsa-miR-25-3p, hsa-miR-26a-5p, hsa-miR-26b-5p, hsa-miR-27a-3p, hsa-miR-302a-3p, hsa-miR-302b-3p, hsa-miR-302c-3p, hsa-miR-302d-3p, hsa-miR-302e, hsa-miR-30a-5p, hsa-miR-30b-3p, hsa-miR-30b-5p, hsa-miR-30c-1-3p, hsa-miR-30c-2-3p,
hsa-miR-30c-5p, hsa-miR-30d-5p, hsa-miR-30e-3p, hsa-miR-30e-5p, hsa-miR-3122, hsa-miR-3150b-3p, hsa-miR-3155a, hsa-miR-3155b, hsa-miR-3160-5p, hsa-miR-3185, hsa-miR-3187-3p, hsa-miR-3194-3p, hsa-miR-320a-3p, hsa-miR-320c, hsa-miR-324-5p, hsa-miR-328-3p, hsa-miR-340-3p, hsa-miR-342-3p, hsa-miR-346, hsa-miR-3663-5p, hsa-miR-3667-3p, hsa-miR-367-5p, hsa-miR-3672, hsa-miR-3679-3p, hsa-miR-3681-3p,
hsa-miR-3686, hsa-miR-3689a-3p, hsa-miR-3689b-3p, hsa-miR-3689c, hsa-miR-371a-5p, hsa-miR-371b-5p, hsa-miR-372-3p, hsa-miR-372-5p, hsa-miR-373-3p, hsa-miR-373-5p, hsa-miR-375-3p, hsa-miR-378a-5p, hsa-miR-383-3p, hsa-miR-3908, hsa-miR-3913-5p, hsa-miR-3924, hsa-miR-3942-5p, hsa-miR-3972, hsa-miR-3977, hsa-miR-412-3p, hsa-miR-421, hsa-miR-423-3p, hsa-miR-4252, hsa-miR-4284, hsa-miR-429,
hsa-miR-4294, hsa-miR-431-5p, hsa-miR-4423-5p, hsa-miR-4426, hsa-miR-4435, hsa-miR-450a-1-3p, hsa-miR-455-3p, hsa-miR-4635, hsa-miR-4647, hsa-miR-4659a-3p, hsa-miR-4659b-3p, hsa-miR-4662b, hsa-miR-4680-5p, hsa-miR-4701-5p, hsa-miR-4703-5p, hsa-miR-4742-3p, hsa-miR-4755-3p, hsa-miR-4766-3p, hsa-miR-4775, hsa-miR-4778-5p, hsa-miR-4784, hsa-miR-483-3p, hsa-miR-484, hsa-miR-487b-3p, hsa-miR-498-5p,
hsa-miR-5006-5p, hsa-miR-500a-5p, hsa-miR-5092, hsa-miR-513c-5p, hsa-miR-514b-5p, hsa-miR-519d-3p, hsa-miR-520a-3p, hsa-miR-520b-3p, hsa-miR-520c-3p, hsa-miR-520d-3p, hsa-miR-520e-3p, hsa-miR-532-3p, hsa-miR-548ac, hsa-miR-548ae-3p, hsa-miR-548ah-3p, hsa-miR-548aj-3p, hsa-miR-548am-3p, hsa-miR-548aq-3p, hsa-miR-548bb-3p, hsa-miR-548d-3p, hsa-miR-548h-3p, hsa-miR-548j-3p, hsa-miR-548s, hsa-miR-548x-3p, hsa-miR-548z,
hsa-miR-5580-3p, hsa-miR-5691, hsa-miR-5693, hsa-miR-5696, hsa-miR-571, hsa-miR-579-3p, hsa-miR-588, hsa-miR-590-3p, hsa-miR-6131, hsa-miR-615-3p, hsa-miR-616-5p, hsa-miR-640, hsa-miR-6501-5p, hsa-miR-6505-5p, hsa-miR-6513-5p, hsa-miR-664b-3p, hsa-miR-6728-3p, hsa-miR-6731-5p, hsa-miR-6734-3p, hsa-miR-6754-3p, hsa-miR-6759-3p, hsa-miR-6767-3p, hsa-miR-6779-5p, hsa-miR-6780a-3p, hsa-miR-6780a-5p,
hsa-miR-6788-5p, hsa-miR-6794-3p, hsa-miR-6805-3p, hsa-miR-6837-3p, hsa-miR-6864-3p, hsa-miR-6865-3p, hsa-miR-6868-3p, hsa-miR-6875-3p, hsa-miR-6878-5p, hsa-miR-708-5p, hsa-miR-7158-3p, hsa-miR-744-3p, hsa-miR-766-3p, hsa-miR-7977, hsa-miR-8055, hsa-miR-8070, hsa-miR-8085, hsa-miR-887-5p, hsa-miR-924, hsa-miR-92a-3p, hsa-miR-92b-3p, hsa-miR-93-5p, hsa-miR-942-5p, hsa-miR-98-5p
